GO term: hypoxanthine phosphoribosyltransferase activity
Species: Pseudomonas aeruginosa PAO1
Database: Gene Ontology annotations
Description: Catalysis of the reaction: IMP + diphosphate = hypoxanthine + 5-phospho-alpha-D-ribose 1-diphosphate.
Identifier: GO:0004422
Parent terms: is a purine phosphoribosyltransferase activity
Aspect: molecular function
Evidence codes: IBA biological aspect of ancestor

Genes annotated directly (1):
- PA4645 (hypoxanthine-guanine phosphoribosyltransferase): enables, IBA
